Organism: Homo sapiens
Source: DisGeNET, all sources
Class: Finding

Score 0.1 to 0.3 (16):
- CACNA1A (calcium voltage-gated channel subunit alpha1 A)
- TIMM8A (translocase of inner mitochondrial membrane 8A)
- COCH (cochlin)
- FOXI1 (forkhead box I1)
- KCNJ10 (potassium inwardly rectifying channel subfamily J member 10)
- ATXN3 (ataxin 3)
- SLC26A4 (solute carrier family 26 member 4)
- POLG (DNA polymerase gamma, catalytic subunit)
- CLRN1 (clarin 1)
- CIB2 (calcium and integrin binding family member 2)
- SLC39A14 (solute carrier family 39 member 14)
- TWNK (twinkle mtDNA helicase)
- CDH23 (cadherin related 23)
- PCDH15 (protocadherin related 15)
- USH1G (USH1 protein network component sans)
- PTPRQ (protein tyrosine phosphatase receptor type Q)

Disease: Vestibular dysfunction
UMLS: C1843865
